Gene set: p1 part of parabrachial pigmented nucleus
Species: Mus musculus (genes given as human orthologs)
Database: Harmonizome dataset Allen Brain Atlas Adult Mouse Brain Tissue Gene Expression Profiles
Set type: tissue
Association: gene-tissue associations by differential expression of gene across tissues
Measurement: gene expression by in situ hybridization

High expression (607):
DNTT, CMBL, EN1, SLC6A3, FOXA1, PBDC1, KCND3, SLC46A2, CNTNAP4, NTSR1, MSH3, SAT2, APBA1, AGK, RET, TTC5, DNAAF19, F2R, KLHL1, BIRC3, CHCHD1, QPRT, SDC2, TIMCC, ABRA,
IGSF10, AKR1B1, IDI1, PPP3R2, CHRNB3, NTN1, DDX3X, MBOAT1, SACK1D, B3GALT4, WASF3, BRCA2, GASK1A, DDC, USPL1, LIX1, LRRC3B, GHR, SLC18A2, GTF2A1L, HGD, ISL2, TACR3, CHRNA1, SLCO1B3,
GCH1, IQCJ, FDFT1, KCNS3, MED17, NAGS, SWSAP1, CHAF1A, NTF3, LCLAT1, VHL, CADPS2, SEPTIN12, LPCAT1, HELQ, GGCT, SLC10A4, SLC39A4, VWC2L, NSRP1, XRCC3, DRD2, OR4D5, PANX1, CDC6,
KBTBD2, ANXA1, CFAP97, INVS, MISO1, CRYBG2, CCDC158, FTH1, ZNF622, SYNGR3, CCDC138, GARIN5A, XPC, NEDD9, MMP23B, CASP9, FAM185A, BBS5, SELP, CAND2, EEF1E1, ZNF395, HAUS2, PAPPA, PRPF40B,
DECR1, A1BG, AK3, STX17, ZNF180, RAI14, HEPHL1, CNTN1, ODF4, ADGB, CTNNA1, SLC35F4, TEDDM1, CAPN15, GLYCTK, LSAMP, FSCN3, DNA2, SHCBP1, CHRNA5, MSMO1, DLK1, SUFU, RIT2, PLCXD2,
SPN, PARM1, SMARCA1, ADPRM, RRM2B, GUCY2C, MYOF, RCAN2, WDR25, BBOF1, RPS8, PIGL, ATP6V1G1, DLGAP5, DENND2C, MBD5, PLB1, ANKRD34B, ALDH1A1, ZBTB41, SCRG1, PPM1N, CLRN3, BTBD7, FAM167A,
SUSD1, ERCC5, QRICH2, ADGRV1, SNX30, CYS1, RNF135, IBA57, DBX1, HOXB2, UQCRFS1, C18orf32, DNPEP, GFRA1, CCDC71L, NDC1, EQTN, NRIP2, MOSPD2, GOLGA7, VIT, ERBB4, ATF4, AGPAT4, SEMA6D,
DDX21, SNCG, ITK, KRT76, CHCHD5, PTPRU, FAM184A, GHSR, C8orf76, EFCAB5, PALMD, AIDA, PRSS56, LRRN4CL, BCL2, CARMIL3, CRELD1, NDNF, MAIP1, CHRM5, NPBWR1, KANK4, CCDC171, NR2E3, KCNJ6,
KRT40, FABP5, TTF2, COL11A1, TRIM7, PCDHB3, MOB3B, LRRC55, RBMS3, OPRK1, RAD51B, KPLCE, PMVK, HACD1, CLPTM1L, GLB1, CRBN, RPS14, CPXM1, LIN28B, COXFA4L3, FBXO28, MAP9, CST3, DISP1,
HSDL1, SYCE3, SERPINE2, CHRNA4, SLC9B2, NANOS3, MCRIP1, TOGARAM2, KLHL29, CLSTN2, TRMT10B, CABP4, TAOK2, FGF13, TRNT1, SDAD1, TEKTL1, HPSE2, MDM4, FAM149A, FBXW10, TMEM208, ARSA, HMX3, FDPS,
ACMSD, CSRP3, ANGPTL3, TAF4B, TMEM61, FAM3C, RPS17, TBC1D4, B3GALT1, SLAIN2, BEND3, AP3M1, MAPK1IP1L, CASR, LIN52, CREB3, CPNE1, UBE2J1, AP1S3, TEKT4, ZNF618, NUP98, VPS28, UGT3A1, EBPL,
CMKLR1, CAST, SYCE2, BLOC1S5, DOCK6, MAGEE1, SRP14, PMEL, NFE2L1, DNAJC6, NT5E, NHLH1, RECQL5, CNST, TMEM62, OR4Q3, PCDHA2, CGREF1, MYO15A, ASB14, FAH, LRRC69, ALX1, SCX, MOSPD3,
ASNSD1, OXLD1, IL13RA1, SARS1, IFNK, DAPK3, RIC3, NSUN4, ALOXE3, WNT5A, CDCA4, CDKN1B, OR51B6, TMEM186, ACSL3, CLYBL, MED28, MCTS1, PCDH9, YES1, CLINT1, ENPP5, CYYR1, CREBZF, SPRTN,
KBTBD3, DENND6A, MIF, LPXN, ZNF275, NUP155, UAP1L1, PUSL1, SSBP1, USP18, LRCH1, SLITRK4, HDAC11, NCAPG2, PRKDC, CDC16, TRMO, BRAT1, DPYSL2, IFITM3, PHYKPL, XYLB, TAGLN3, GLCE, FIBIN,
NR2F2, SLC16A9, ANKRD34A, BCS1L, TIGAR, VASH2, EFCAB11, DCK, MVK, MDH1B, P4HTM, KCNH8, MED19, CHD5, DCTN3, CISH, GRP, TFAP2D, RPL31, BNC2, CCNJ, ATAT1, GNAT2, CFAP77, ACTR6,
BPNT1, C1QL2, WDR11, IL31RA, RHAG, C19orf53, SYT17, MAST2, RIT1, PBX3, NDFIP1, KANSL1L, RAPSN, RPL26, TMEM209, TWIST2, BCL2L1, SLC6A16, TUBGCP3, RAB3C, CTBP1, CFAP95, ACP6, ACTR5, BEND5,
COL25A1, LOC102723903, TMPRSS12, IDH1, TSPAN6, DACH2, DDAH1, TNFRSF10A, ACACA, NDUFA7, IL36A, ZDHHC2, PGGHG, IRGQ, SPG11, FAM181B, ZBTB49, C4orf33, CCDC124, ZNF628, DNAJC12, RHOF, TLL1, CEBPG, FABP3,
RCE1, GALNTL6, TMEM127, GTF3C6, LARP4, CENPU, PLOD2, CYB561D2, GYS1, HOGA1, PICK1, BATF3, FRMD4B, COTL1, RPL35, LDOC1, FBXO3, HUS1, CAPZA1, SLC35B3, CPTP, P2RX3, NOX4, CBY3, VSTM4,
CD200, LPL, FGF3, RPS25, TCTA, LAIR1, VPS11, IFNLR1, AP2M1, HJV, DCAF11, FMNL3, TARM1, TMED10, CCT4, NLRP6, CDK5RAP1, ERMP1, NDUFAF2, TEX12, UCHL3, HSPE1, ERAP1, RAP2C, PTDSS1,
MCC, SCN7A, AQP11, RASA1, MEA1, SUPT16H, SPCS1, TPCN2, HIP1R, RGS17, METTL15, FCHSD1, CHRDL1, NIPSNAP1, SAYSD1, SERPINA11, SLC35G2, CHRNA7, ZSWIM2, SLC16A12, GREB1, TEX264, NIT2, MRFAP1, RASA2,
YEATS4, PPY, MGAM, PSMB9, HIPK2, MZT1, GOLT1B, PRAF2, MCEMP1, ADGRA3, PTGER2, GNRHR, SPATA32, TYR, PCDHGA2, ARL11, RIMKLB, SAE1, TSTD1, AGTR2, TAF1, SCG5, BATF, KLF1, IFI16,
GTF2E1, TMOD2, NUBPL, IL6R, TADA2B, VAMP3, BBS4, ZDHHC11, IFNG, DTX3L, NMRK2, RAP1B, PJVK, CHAF1B, RABEPK, PDZD7, CFAP107, SURF1, C4orf36, PGK1, IL7R, ITGB1, MAD2L1, PACC1, ECH1,
PLPP5, PHB2, NUS1, MFSD12, UCK1, SPATA33, TNN, EN2, INTS12, RNF222, COL19A1, CYB5B, MAGEE2, ALDH1A3, TMED7, NR4A2, VIPR2, TMEM165, CYP3A7, RCHY1, ZC2HC1B, KLF6, YWHAQ, CCDC8, GLTPD2,
CASK, ACBD4, KRT73, C17orf58, FANCI, PATZ1, OASL, SLC25A13, HPGD, MAN1B1, RPS23, RBM11, CYBC1, CLPTM1, TMEM192, POM121L2, MXD3, MRPS25, ATP6V0B, C11orf97, SEZ6L, PPP2R2B, ZNF579, ZP3, PRPSAP1,
ONECUT1, MC3R, STKLD1, DCP1B, MORN1, IGF2R, TBC1D25

Low expression (400):
HABP2, ZDHHC18, ANGEL1, SELENBP1, MAFB, ITPRIP, MRPL41, MAP3K14, CAPG, SHBG, MAPK14, PSMD8, TEX55, CCDC121, HIF1AN, SLC10A5, TENM4, FIRRM, FYCO1, MAN2A2, HOMER3, CYTH2, GIMAP6, SEPHS2, SLC39A2,
SCYL3, DRC5, SLC9A3, HTRA1, GLMN, ISLR2, GM2A, FBXO46, TRAT1, TRIM71, SKA1, HUS1B, STPG3, CYP20A1, SPTLC3, ADAM2, NPB, ATL2, RBFOX1, PUS3, PRKD3, ECHDC2, INAVA, MNMIP1, HLF,
PDE7B, CATSPERG, CA7, RFC5, HBEGF, ADAM18, ZMYM1, MGAT4A, DNAH10, PTBP3, C4orf17, MTERF1, SACK1A, HIVEP3, IZUMO1R, NPR1, LBR, NR3C1, GAB3, SKA2, SYVN1, EFHC1, ADORA1, CALHM4, IFNA4,
ARMC3, SOX30, SPIRE1, BAG4, RILP, NDP, PRR3, CNEP1R1, SLCO4C1, MAP3K10, CIC, FAM131A, DRC9, LCMT2, JAZF1, VAMP7, ROR1, NUDT22, ARL13B, ERMAP, ZNF408, SLC66A1, BCL2L11, ZSWIM8, GPR141,
MSTN, NEK3, OPRD1, IL21R, KRT34, RUNX1T1, GALNT4, SOCS6, TRMT13, WNK4, KCNMB1, MYH3, GRAP, NHLRC3, STC1, KLHL41, NASP, IQGAP3, C5AR1, ATP4B, PLCB2, TNS4, KATNIP, ANKRD13C, MLLT10,
EIF2A, SMYD4, SPAG16, ADGRG7, PNPLA1, SUSD6, DNAAF5, GEN1, HP, BTBD2, POLR3H, JPT2, SPOCK1, UCMA, CHST9, CA11, NFAM1, GLB1L2, FABP6, DUSP18, ELAPOR2, CCDC57, GNG10, NINL, ZDHHC1,
VPS13B, KRT79, ATP6V1G3, WBP11, SORBS1, FAM228A, MRPL4, RNF20, MARCHF9, SNRNP200, TSLIG3A, RASL12, DNAAF9, NCAPH, OAS3, ORMDL2, SCN11A, R3HDM4, OR51F2, HSF1, TMEM121B, IL23A, CLEC12B, CDT1, RUFY4,
MUCL3, SKI, KCTD17, LSR, CHST4, GALNT18, ASTN2, MAPK15, NEUROD4, DDX3Y, SP3, GALNT17, ERP27, PRKCD, SLC17A5, LGR4, FGD2, TMEM174, TREML1, VIL1, GFY, MED25, TREX2, GNPTAB, SLC6A2,
MDFIC, ABLIM1, TMEM204, ATP2B1, SEMA3D, CTSW, SSTR5, THRSP, DTX3, TNRC18, ACADVL, CLEC4G, PABPN1L, JMJD6, MYO7A, GK, PLA2G4F, CENPK, TDO2, ID2, CCHCR1, CRISPLD1, SF3A3, EPC2, PTPRR,
DCAF12L2, SCNN1A, NFKBIZ, GPR63, FGF1, COL20A1, EYA2, SEMA6B, SQOR, TRIO, ACR, TKFC, SLC44A4, SLC25A45, IFT43, LMNB1, TICAM2, TCP11L2, MPEG1, MTMR12, SLC26A9, CNOT8, C9orf43, OCM, CRTC1,
KCNMB2, C8G, CACNA1S, TOMM40, ZNF469, IL17RE, GKN2, ZNF800, DDIT4, FAM107A, PPP4R3B, DMRT3, SLC41A1, LOC100129924, UVRAG, OCIAD2, FLVCR1, AXIN2, LRRIQ1, SFMBT1, NOC4L, CORO2B, MEAF6, PRRG2, VAMP8,
P2RY6, TRIM42, GDNF, PIK3R1, ADGRB1, GBP5, ZNF426, RPL37, APBA2, LY96, MBD4, CELSR1, ACP3, AGXT2, SYCP2, TBX4, TWIST1, C9orf50, FAM20A, CENPT, ADAM32, HOXD12, TM4SF4, IFT172, GSC,
ATP10A, RASA3, SEPHS1, ROCK2, ZNF148, TPST2, TTPA, CENPP, TARDBP, NFATC4, LDLRAD3, ARL14, ARID5A, LOC101929469, PLCG1, KLHL31, SACK1C, DUOX1, ADAMTS13, REN, TXK, ZNF287, OAZ3, KRTAP15-1, BDKRB2,
TMC7, PIEZO2, FLI1, LRRIQ3, TCEANC, CDKL5, MYBPH, CLEC18B, PTPRS, TM2D2, JAK2, ATN1, METAP2, GSTK1, ATP2C2, FKBP5, MRPL57, CPA2, TMEM202, ISG20L2, TRAPPC1, SHC4, CEP295, WDR82, INTS6,
TBC1D9, WFDC9, GZMA, CYB5R2, HAS1, GLDN, ITGB1BP2, OBP2B, MRO, SLC6A14, NID2, ZBTB46, NAB2, RFC3, SYNE1, PLEC, FNDC3B, WDR83, ABRAXAS1, C15orf40, RGS4, GEMIN8, TRIB1, SPATA46, VPS45,
IL18RAP, HOXA3, UBTF, ZNF616, OR52J3, UBQLN3, STXBP5L, WWTR1, IL6, TROAP, PLEKHA4, HTRA4, STOX2, SUGP2, AP1S2, CELF5, OR4C45, ATP2B3, INF2, CAVIN1, ASXL3, TESC, NT5DC2, ELK3, BRAF
